Organism: Homo sapiens
Source: DoRothEA, low-confidence levels D and E
Confidence scale: A (highest, curated) to E (lowest, predicted from motifs or co-expression)

Confidence E, positive mode of regulation (79):
- ZNF280D (zinc finger protein 280D)
- ZNF260 (zinc finger protein 260)
- U2SURP (U2 snRNP associated SURP domain containing)
- TEX10 (testis expressed 10)
- RRP8 (ribosomal RNA processing 8)
- SEC22A (SEC22 homolog A, vesicle trafficking protein)
- ZNF721 (zinc finger protein 721)
- LRIG2 (leucine rich repeats and immunoglobulin like domains 2)
- ZNF565 (zinc finger protein 565)
- MCM9 (minichromosome maintenance 9 homologous recombination repair factor)
- ZZZ3 (zinc finger ZZ-type containing 3)
- ZNF790 (zinc finger protein 790)
- ZNF571 (zinc finger protein 571)
- ZNF227 (zinc finger protein 227)
- ZNF543 (zinc finger protein 543)
- ZNF418 (zinc finger protein 418)
- NFYC (nuclear transcription factor Y subunit gamma)
- INO80D (INO80 complex subunit D)
- RBM12B (RNA binding motif protein 12B)
- TMEM161B (transmembrane protein 161B)
- FSAF1 (40S small subunit processome assembly factor 1)
- ZNF567 (zinc finger protein 567)
- NCBP1 (nuclear cap binding protein subunit 1)
- ZNF283 (zinc finger protein 283)
- TIGD7 (tigger transposable element derived 7)
- ZNF136 (zinc finger protein 136)
- TRIM23 (tripartite motif containing 23)
- ZMYM5 (zinc finger MYM-type containing 5)
- ZNF134 (zinc finger protein 134)
- TOGARAM1 (TOG array regulator of axonemal microtubules 1)
- ZNF225 (zinc finger protein 225)
- ZNF140 (zinc finger protein 140)
- MSL2 (MSL complex subunit 2)
- ZNF304 (zinc finger protein 304)
- LATS1 (large tumor suppressor kinase 1)
- ZNF180 (zinc finger protein 180)
- ZSCAN26 (zinc finger and SCAN domain containing 26)
- YTHDC2 (YTH N6-methyladenosine RNA binding protein C2)
- ZNF75A (zinc finger protein 75A)
- ZFP82 (ZFP82 zinc finger protein)
- AASDH (aminoadipate-semialdehyde dehydrogenase)
- LINS1 (lines homolog 1)
- HELQ (helicase, POLQ like)
- ZNF649 (zinc finger protein 649)
- ZNF383 (zinc finger protein 383)
- CCDC66 (coiled-coil domain containing 66)
- ALKBH1 (alkB homolog 1, histone H2A dioxygenase)
- ZNF250 (zinc finger protein 250)
- ZNF214 (zinc finger protein 214)
- SCYL3 (SCY1 like pseudokinase 3)
- NUP54 (nucleoporin 54)
- ZNF548 (zinc finger protein 548)
- RSBN1L (round spermatid basic protein 1 like)
- ZBTB49 (zinc finger and BTB domain containing 49)
- ZNF417 (zinc finger protein 417)
- ZNF568 (zinc finger protein 568)
- NOL8 (nucleolar protein 8)
- ZNF397 (zinc finger protein 397)
- KIN (Kin17 DNA and RNA binding protein)
- ZNF550 (zinc finger protein 550)
- GPALPP1 (GPALPP motifs containing 1)
- CWF19L2 (CWF19 like cell cycle control factor 2)
- ZNF615 (zinc finger protein 615)
- ZNF527 (zinc finger protein 527)
- TRMT13 (tRNA methyltransferase 13)
- MED17 (mediator complex subunit 17)
- DCAF17 (DDB1 and CUL4 associated factor 17)
- ZNF419 (zinc finger protein 419)
- MYNN (myoneurin)
- ZNF230 (zinc finger protein 230)
- ZNF484 (zinc finger protein 484)
- ZNF585A (zinc finger protein 585A)
- ZNF563 (zinc finger protein 563)
- ZNF549 (zinc finger protein 549)
- ZNF776 (zinc finger protein 776)
- ZNF420 (zinc finger protein 420)
- ZNF586 (zinc finger protein 586)
- EPC1 (enhancer of polycomb 1)
- ZNF510 (zinc finger protein 510)

Transcription factor: ZNF17 (zinc finger protein 17)
